Organism: Caenorhabditis elegans
Source: WormEnrichr library GO Biological Process GeneRIF
Set type: genes linked to the term through PubMed papers that mention both

Genes (63):
aff-1 arr-1 atg-18 cam-1 casy-1 cebp-1 chin-1 cla-1 clr-1 csr-1 daf-16 daf-28 daf-7 dapk-1 dcap-1 dcap-2 ddr-2 dop-3 dpff-1 eel-1 eff-1 eif-2A eif-2beta endu-2 eri-1
hsf-1 hsp-90 ire-1 jmjd-1.2 jnk-1 kpc-1 lin-14 lin-17 lon-2 mapk-15 max-1 mig-1 mig-15 mut-16 myrf-1 myrf-2 ncx-9 nfm-1 nid-1 nrx-1 pals-22 pinn-1 rab-28 rict-1 rpm-1
sdn-1 shc-1 smn-1 svh-2 sydn-1 tom-1 ubr-1 unc-13 unc-18 unc-52 unc-6 vang-1 vpr-1

Set: neuron development (GO:0048666)
